# Translational shunt

Organism: Homo sapiens
Source: Human Protein Atlas

Genes (1):
- EIF4G1 (eukaryotic translation initiation factor 4 gamma 1)
